Gene group: Paired boxes (PAX)
Species: Homo sapiens
Database: HGNC gene groups
Description: Protein which contains a paired box domain, a conserved domain of about 120 amino acids, which is generally located in the N-terminal section of various proteins. References: PMID:24496612.
Identifier: HGNC group 675

Members (9):
PAX9, PAX7, PAX3, PAX4, PAX1, PAX2, PAX6, PAX5, PAX8
